Organism: Xenopus tropicalis
Source: Alliance of Genome Resources disease annotations
Evidence codes: IEA electronic annotation

Associated genes (1):
- myo3a (myosin IIIA): implicated via orthology, IEA based on MYO3A (Hsa)

Disease: autosomal dominant nonsyndromic deafness 90
An autosomal dominant nonsyndromic deafness that has material basis in heterozygous mutation in the MYO3A gene on chromosome 10p12.
Identifier: DOID:0070607
Synonyms: Deafness, autosomal dominant 90; DFNA90; HEARING LOSS, AUTOSOMAL DOMINANT 90
Parent terms: is a autosomal dominant nonsyndromic deafness
